microRNA set: GDE1
Species: Homo sapiens
Database: miEAA, NPInter precursor

microRNAs (2):
- hsa-mir-210
- hsa-mir-99a
